Organism: Homo sapiens
Source: GenCC gene-disease validity submissions

Genes (65):
- ADAMTS9 (ADAM metallopeptidase with thrombospondin type 1 motif 9): strong (autosomal recessive, ClinGen) PMID:20096780 PMID:30609407
- ARL2BP (ARF like GTPase 2 binding protein): definitive (autosomal recessive, ClinGen) PMID:23849777 PMID:27790702
- ARL6 (ARF like GTPase 6): definitive (autosomal recessive, ClinGen) PMID:15258860 PMID:19236846; strong (autosomal recessive, PanelApp Australia) PMID:15258860 PMID:19858128
- B9D1 (B9 domain containing 1): definitive (autosomal recessive, ClinGen) PMID:20150540 PMID:21493627; strong (autosomal recessive, PanelApp Australia) PMID:21493627 PMID:21763481
- B9D2 (B9 domain containing 2): moderate (autosomal recessive, ClinGen) PMID:17127412 PMID:18287022; strong (autosomal recessive, PanelApp Australia) PMID:21763481 PMID:26092869
- BBIP1 (BBSome interacting protein 1): definitive (autosomal recessive, ClinGen) PMID:19081074 PMID:24026985
- CBY1 (chibby 1, beta catenin antagonist): moderate (autosomal recessive, Ambry Genetics)
- CC2D2A (coiled-coil and C2 domain containing 2A): definitive (autosomal recessive, ClinGen) PMID:18387594 PMID:18513680
- CCP110 (centriolar coiled-coil protein 110): limited (autosomal recessive, Ambry Genetics)
- CEP104 (centrosomal protein 104): definitive (autosomal recessive, ClinGen) PMID:7488117 PMID:9628581
- CEP120 (centrosomal protein 120): definitive (autosomal recessive, G2P) PMID:25361962 PMID:27208211; definitive (autosomal recessive, ClinGen) PMID:25361962 PMID:27208211
- CEP41 (centrosomal protein 41): definitive (autosomal recessive, ClinGen) PMID:22246503 PMID:36580738
- CEP83 (centrosomal protein 83): definitive (autosomal recessive, ClinGen) PMID:24882706 PMID:31455668
- CFAP410 (cilia and flagella associated protein 410): definitive (autosomal recessive, ClinGen) PMID:23105016 PMID:26167768
- CFAP418 (cilia and flagella associated protein 418): definitive (autosomal recessive, ClinGen) PMID:22177090 PMID:25802487
- CILK1 (ciliogenesis associated kinase 1): definitive (autosomal recessive, ClinGen) PMID:19185282 PMID:27069622
- DCDC2 (doublecortin domain containing 2): definitive (autosomal recessive, Ambry Genetics); definitive (autosomal recessive, ClinGen) PMID:25557784 PMID:27469900; strong (autosomal recessive, PanelApp Australia) PMID:25557784 PMID:27319779
- DDX59 (DEAD-box helicase 59): limited (autosomal recessive, ClinGen) PMID:23972372 PMID:28711741
- DLG5 (discs large MAGUK scaffold protein 5): limited (autosomal dominant, Franklin by Genoox) PMID:32631816; limited (autosomal recessive, Franklin by Genoox) PMID:32631816
- DNAJB11 (DnaJ heat shock protein family (Hsp40) member B11): limited (autosomal recessive, ClinGen) PMID:33129895 PMID:34177435; limited (autosomal recessive, PanelApp Australia) PMID:33129895 PMID:34177435
- DNAJC16 (DnaJ heat shock protein family (Hsp40) member C16): limited (autosomal recessive, LiferaOmics) PMID:37644014
- FUZ (fuzzy planar cell polarity protein): strong (autosomal recessive, PanelApp Australia) PMID:21840926 PMID:29068549
- IFT140 (intraflagellar transport 140): definitive (autosomal recessive, Natera)
- IFT172 (intraflagellar transport 172): definitive (autosomal recessive, ClinGen) PMID:21552265 PMID:24140113; strong (autosomal recessive, PanelApp Australia) PMID:26763875
- IFT27 (intraflagellar transport 27): definitive (autosomal recessive, ClinGen) PMID:24488770 PMID:25443296
- IFT43 (intraflagellar transport 43): limited (autosomal recessive, Ambry Genetics); moderate (autosomal recessive, ClinGen) PMID:21378380 PMID:26489029
- IFT54 (intraflagellar transport 54): definitive (autosomal recessive, ClinGen) PMID:19253336 PMID:21945076
- IFT57 (intraflagellar transport 57): moderate (autosomal recessive, ClinGen) PMID:27060890 PMID:40273360
- IFT74 (intraflagellar transport 74): strong (autosomal recessive, PanelApp Australia) PMID:27486776 PMID:32144365
- IFT81 (intraflagellar transport 81): limited (autosomal recessive, Franklin by Genoox) PMID:26275418
- IQCB1 (IQ motif containing B1): definitive (autosomal recessive, ClinGen) PMID:15723066 PMID:18076122
- KATNIP (katanin interacting protein): definitive (autosomal recessive, ClinGen) PMID:26714646 PMID:27245168
- KIF11 (kinesin family member 11): definitive (autosomal dominant, Ambry Genetics)
- KIF3B (kinesin family member 3B): limited (autosomal dominant, G2P) PMID:32386558; moderate (autosomal dominant, Franklin by Genoox) PMID:32386558
- LRRC45 (leucine rich repeat containing 45): limited (autosomal recessive, Ambry Genetics)
- MKKS (MKKS centrosomal shuttling protein): strong (autosomal recessive, PanelApp Australia) PMID:10802661 PMID:10973251; definitive (autosomal recessive, Natera)
- MKS1 (MKS transition zone complex subunit 1): definitive (autosomal recessive, ClinGen) PMID:17185389 PMID:17397051; strong (autosomal recessive, PanelApp Australia) PMID:17377820 PMID:18327255; definitive (autosomal recessive, Natera)
- NPHP1 (nephrocystin 1): definitive (autosomal recessive, Natera)
- NPHP3 (nephrocystin 3): definitive (autosomal recessive, Natera)
- NPHP4 (nephrocystin 4): definitive (autosomal recessive, Natera)
- PDE6D (phosphodiesterase 6D): moderate (autosomal recessive, ClinGen) PMID:17496142 PMID:24166846
- POC1B (POC1 centriolar protein B): moderate (autosomal recessive, Ambry Genetics)
- POC5 (POC5 centriolar protein): strong (autosomal recessive, PanelApp Australia) PMID:25642776 PMID:29272404
- RPGRIP1L (RPGRIP1 like): definitive (autosomal recessive, ClinGen) PMID:17558407 PMID:17558409; strong (autosomal recessive, PanelApp Australia) PMID:17558407 PMID:17558409; definitive (autosomal recessive, Natera)
- SCLT1 (sodium channel and clathrin linker 1): strong (autosomal recessive, PanelApp Australia) PMID:24285566 PMID:28005958; definitive (autosomal recessive, ClinGen) PMID:23348840 PMID:24285566
- SDCCAG8 (SHH signaling and ciliogenesis regulator SDCCAG8): strong (autosomal recessive, PanelApp Australia) PMID:20835237 PMID:22626039; definitive (autosomal recessive, Natera)
- SUFU (SUFU negative regulator of hedgehog signaling): limited (autosomal recessive, ClinGen) PMID:10559945 PMID:10564661
- TBC1D32 (TBC1 domain family member 32): definitive (autosomal recessive, Illumina) PMID:20159594 PMID:24285566; moderate (autosomal recessive, G2P) PMID:24285566 PMID:31585110; definitive (autosomal recessive, ClinGen) PMID:24285566 PMID:32060556
- TCTN1 (tectonic family member 1): definitive (autosomal recessive, ClinGen) PMID:16357211 PMID:21725307
- TCTN3 (tectonic family member 3): definitive (autosomal recessive, ClinGen) PMID:22883145 PMID:28800946
- TMEM107 (transmembrane protein 107): moderate (autosomal recessive, Ambry Genetics); strong (autosomal recessive, PanelApp Australia) PMID:26123494 PMID:26518474
- TMEM138 (transmembrane protein 138): moderate (autosomal recessive, ClinGen) PMID:22282472 PMID:23351400; definitive (autosomal recessive, Natera)
- TMEM216 (transmembrane protein 216): definitive (autosomal recessive, ClinGen) PMID:20036350 PMID:20512146; strong (autosomal recessive, PanelApp Australia) PMID:20036350 PMID:20512146; definitive (autosomal recessive, Natera)
- TMEM218 (transmembrane protein 218): strong (autosomal recessive, G2P) PMID:33791682 PMID:35137054
- TMEM231 (transmembrane protein 231): definitive (autosomal recessive, ClinGen) PMID:22179047 PMID:23012439; definitive (autosomal recessive, Natera)
- TMEM67 (transmembrane protein 67): definitive (autosomal recessive, ClinGen) PMID:16415887 PMID:17160906; strong (autosomal recessive, PanelApp Australia) PMID:16415887 PMID:17160906; definitive (autosomal recessive, Natera)
- TOGARAM1 (TOG array regulator of axonemal microtubules 1): definitive (autosomal recessive, G2P) PMID:32453716 PMID:32747439; limited (autosomal recessive, Franklin by Genoox) PMID:32747439
- TOPORS (TOP1 binding arginine/serine rich protein, E3 ubiquitin ligase): limited (autosomal recessive, PanelApp Australia) PMID:17924349 PMID:18509552
- TTC8 (tetratricopeptide repeat domain 8): definitive (autosomal recessive, Natera)
- TULP3 (TUB like protein 3): definitive (autosomal recessive, ClinGen) PMID:9828123 PMID:30799239
- TXNDC15 (thioredoxin domain containing 15): strong (autosomal recessive, ClinGen) PMID:27894351 PMID:30851085
- WDPCP (WD repeat containing planar cell polarity effector): definitive (autosomal recessive, ClinGen) PMID:20671153 PMID:24302887
- WDR19 (WD repeat domain 19): definitive (autosomal recessive, ClinGen) PMID:22019273 PMID:22228095; strong (autosomal recessive, PanelApp Australia) PMID:22019273 PMID:23559409
- WDR44 (WD repeat domain 44): strong (x-linked, PanelApp Australia) PMID:38191484; moderate (x-linked, G2P) PMID:38191484
- ZNF423 (zinc finger protein 423): moderate (autosomal recessive, ClinGen) PMID:17151198 PMID:17521568

Disease: ciliopathy
Identifier: MONDO:0005308
